Organism: Homo sapiens
Source: Enrichr library PFOCR Pathways 2023
Set type: genes read from a pathway figure of a published paper
Resource: https://pfocr.wikipathways.org/

Genes (10):
PAK2, SP1, EGF, TRF, TYR, TF, EGFR, RAC1, CDC42, GRB2

Gene set: PMC6857536 F2
Study: PMC6857536
